# ZNF8 (zinc finger protein 8)

Organism: Homo sapiens
Source: ChEA3 tissue library, breast
Content: genes co-expressed with the factor in samples of this tissue

Co-expressed genes (300):
ZNF431 CACNG8 PLCXD1 ZNF568 ZNF850 OLA1P3 CA5A ZKSCAN3 MTO1 VWA5B1 ZNF766 ZNF793 CHST6 MRNIP SLC35E3 ZNF445 KCNB1 ZNF383 COX18 RP11-804M7.1 RBM28 RPS6KA5 RP11-169L17.3 DET1 METTL2B
LRRC57 RP11-2I17.1 FBXO24 ZNF674 ZNF506 ZFP14 ZNF891 RP11-111M22.2 FGF13 C5AR2 CSPG4P12 GABPB2 GLB1L3 XPNPEP3 OR7D2 SLC2A11 CHST12 MCF2L2 HINFP AGO3 ABRAXAS1 NOL9 ZNF562 HYKK ZNF556
SMG1P7 CYB5R5 SAG RAD51D ZNF765 ZNF90P3 RILPL2 ZNF665 RP11-570L14.1 HELB GPR82 SNX29P2 SCAI MORN3 CFLAR DPY19L2P2 ZNF283 LRCH3 CCDC30 CCDC125 SLC25A16 ATP6V0A2 ZNF320 ACOT11 PPP5D1P
RP11-308D16.2 P2RX7 RP11-10O17.1 ACBD7 RP11-1023L17.2 RP11-192H23.4 B3GAT1 IDO2 RDH13 C2orf81 CRYBB2P1 KLRD1 HYCC2 NLRP8 RP11-231P20.2 ZNF154 ZNF483 SLC4A5 MPV17L MED9 HYAL4 SANBR TMEM116 GALR1 ASB3
CYP3A5 ZGRF1 ZNF554 WDR31 ZNF844 CLN8 BNIP3P37 ATXN3 DHODH FCAR RSPH10B2 ORAI2 MAPKAPK5 RNF125 WTIP AP4S1 GTF2IRD2 ZNF347 TCF23 LRIG2 ZNF829 DNAL1 SMIM31 TOGARAM2 ALG11
TMEM192 NMNAT1 NANOG LINS1 ZNF519 THAP6 ZNF726 MYLK3 C2orf92 BNIP3P28 CREG2 KIR3DX1 ATP1B4 DNAH10OS TMEM236 MSH5 CTD-2521M24.4 CFAP221 NPFFR1 ZNF774 ZNF675 ZNF583 KCNJ5 DACT3 ZNF713
GEMIN6 DRAXIN RP11-307A17.2 TPH2 AC110926.4 IGHVII-30-43 FBXO48 CNKSR3 MITD1 CRIPTO3 LRRC2 ZNF264 OR7E94P TCEANC ADCY2 GADL1 ZNF549 NME6 ASPA HSD17B2 SLFN12L CRX OTUD6A EYS ZBTB25
DNAH9 AC156455.2 LYRM7 ZNF670-ZNF695 TBC1D28 SLC35F1 CCDC122 HAP1 DAPK2 WDR17 CLNK METTL21A MORC4 TCEANC2 ODF2L ZNF225 TRMT9B CHRNA7 CCL16 RP11-455G16.1 WDPCP RASEF EFCAB11 CYSLTR1 SEC14L6
CACNB4 TVP23C C4orf36 MTRFR SLC36A2 ZNF430 KPNA5 ZNF345 SULT1B1 LYRM4 ZNF470 GSG1 KCNN3 TYW5 ZNF605 C1orf167 TMEM212 PCDHA4 CROCCP3 NRIP2 INTU ANKRD44 YIPF4 TMC2 UNC80
CFAP69 SMAD2 NIBAN3 ORC4 CFAP92 NOPCHAP1 PAAF1 CNR2 RASA4CP FAM153B NOS1 ZNF321P SLC27A5 ZNF677 ZBTB8A TCAF2 SBF2 TPTE2P2 OPA3 KCNA7 ABHD18 POU5F2 CCR4 SLC7A14 IARS2P1
RPAP2 RPH3A ZNF440 ZNF667 BCL2L14 ZNF70 CYB5R4 PRR34 FTO KIF6 BCO2 VWCE CDKL5 RBM23 SCN3B FRK RPL7P41 ZNF716 SCAND2P PCDHGB8P AC016712.1 PNLIPRP1 AICDA RP11-153M7.3 MPLKIP
PAPOLG IRGQ ZSCAN22 KCTD19 PSPN NPAP1 PKD1L2 ZNF471 ZNF566 GFRAL LINC02210 SLC26A8 FAM180B CATSPERG CA5B UNC13C SLAMF6 ZNF280D ZNF396 ST3GAL2 C8orf34 MMS22L ATP10B MANSC1 ATCAY
